Organism: Homo sapiens
Source: Harmonizome dataset Allen Brain Atlas Prenatal Human Brain Tissue Gene Expression Profiles
Set type: tissue
Association: gene-tissue associations by differential expression of gene across tissues
Measurement: gene expression by microarray

High expression (1041):
FGF10, LHX8, TRIM49B, INSYN2A, LHX6, HYCC2, NLGN4X, LOC646870, TRIM49, SLC18B1, GAD1, RGS7, RIC8B, SOX6, GABRB2, STAT4, NLK, RCHY1, ACOT12, VSTM2A, NMU, CISD1, MBIP, MTFR1L, SLC36A4,
MAPK10, GABRA1, REV3L, ZNG1E, SYNJ1, RAB11A, CYP46A1, ETV1, PPARGC1A, IL15, MAPK6, TRPC1, LMBR1, PTS, MCF2L-AS1, MAPKAPK5-AS1, LOC441052, ARHGAP18, NTRK1, ZNG1A, PIGX, NPY5R, HAR1A, SANBR, MREG,
SYNPR, LOC729722, DCBLD1, CAPZA2, TSC22D3, MTPAP, TRIM51G, IMPA1, PRKAR1A, CPEB2, NGF, RALYL, COQ10B, NAP1L2, CYRIB, NDUFA12, TRIM51EP, ANKRD13C, NDUFA5, GALR1, CMPK1, METTL24, ISCA1, ATXN3, NDFIP1,
ZNF25, TIMM17A, COG6, PDSS1, GRIK2, CCDC7, MRPS9, CFTR, FAM95C, RAB18, FBXW2, CLVS2, MTX2, LIG4, DCK, TMEM65, NKIRAS1, IL5RA, ADCK2, PTTG3P, PRKAA2, SERTM1, CNTNAP3P2, SLC25A33, FAM222A,
ULK4P3, SEC11C, ZNG1F, MB21D2, IRF2, MINDY3, BRMS1L, LHFPL3, NLGN4Y, LOC200726, CPLX4, BAG2, SEC23A, PTTG2, HS2ST1, AMDHD1, LRRC40, ARMCX3, UBE2B, CLEC2L, HOOK1, SCOC, TMED6, UNQ6494, AKAP19,
TRIB2, CCDC90B, FBXO3, L3MBTL4, TNFSF9, CYP2C18, MORF4L1, AGK, SFTA3, PKIA, LUZP1, MSANTD3, LGALSL, BPGM, SIKE1, OXR1, NAP1L3, PAPPA, ALG6, GALNTL6, ANKRD18A, EPS15, UBLCP1, UBE2D2, GALNT13,
SENP7, SLC39A10, COX7A2, MCHR1, CYCS, PTTG1, VBP1, NDUFS4, MORF4, FAM226A, ABCA13, DLD, STXBP6, ALDH5A1, PKP4, PITHD1, C12orf75, UBE2V2, BCAS2, CUL2, SEC62, FGF7P3, PDRG1, ADAMTS5, CMAS,
CCDC148, NOVA1, DPP10, CCPG1, PTPN20, LAMTOR3, ADO, SMIM24, RFK, PIP4P2, ZNF222, TPGS2, NECAP1, HMGN3-AS1, ANKRD46, COX5A, NDUFAF4, SLC25A12, ST20-AS1, ABRAXAS2, ENPP3, SHISA3, CHRNB4, B3GALNT1, CDC37L1,
SLC2A13, PWAR5, IDH3A, CLEC4G, UBE2N, OR5T2, HIGD2A, WWP1, CCDC62, MGAT4B, GSTM1, GABRG2, SNX14, ZAR1, SLC6A1, LRFN5, GSTM4, ZSCAN4, GOLT1B, ADARB2, OPA1, AOC2, MAP3K1, TRIM48, TMEFF2,
ST3GAL5, CNIH1, NIM1K, SPATS2L, OSTM1, TMEM50B, BLOC1S6, GPC5, TOMM40L, ADSS2, TRAK2, MORC1, POLR3G, VWC2L, DCTN6, LANCL3, MCC, MFSD11, PDHX, LGR4, ARHGAP8, ETFA, CCDC160, DNAJB4, RAB1A,
LINC00622, SCAMP1, C5orf58, DNAAF4, TTC13, RAB6C, TRIM32, GPRIN3, PCDH8, TRIM51, B4GALT4, ISOC1, STAG3L4, RAB40AL, TRIM37, GGPS1, LIN7C, C1D, SCAND3, CORIN, CYP26B1, ZNF267, GNRH1, SLC41A2, OSBPL9,
ESRRG, UQCRFS1, SLX4IP, MITF, DNAJB9, HINT3, GLYATL1, BTBD8, SDHCP2, SNX16, BLOC1S2, SEC23IP, ATP5F1B, RGS4, MET, MTERF2, RHOT1, FASTKD1, SLC25A15, FGF7P6, ANO10, SENP8, LOC154761, CDC42SE2, NDUFA1,
FRMPD1, ENPP5, EEF1E1, SUPT7L, AIFM1, TNRC6A, ACTR6, UBE2Q2, RIOK3, SARAF, TMEM17, LPCAT2, PPCS, MAPDA, TACR1, LOC388882, RWDD4, WDFY1, WFDC1, FAM177A1, LGR6, FKBP3, BIRC3, FBXL21P, FGF5,
RGS2, TIMM21, FAM169A, MTUS1, C9orf72, STRIP2, PMS1, RAB30, LYPD1, SLC46A2, RIPPLY2, TNFSF11, RGS17, PRRG1, MCRIP2, TMEM14A, CNBD1, COQ3, NRXN2, TM2D2, ZC3H15, NDST4, CDH9, INSL5, SLC32A1,
CORT, CYP4X1, TTC9, GTF2A2, RAB3IP, RAB10, JAZF1, BMS1P12, HSPB8, KLHL42, BOD1L2, PLEKHA5, PRKCH, ADAM2, COX7C, SNRK, C18orf32, GBX2, CASP3, KRT76, COXFA4, LOC51145, GLS2, ASPDH, LSM1,
SRP54, IDNK, SNAP91, BLCAP, NKX6-2, RAMAC, LARP1B, ZFAND6, FH, GNG3, STK32B, TMEM268, SEC14L2, KCNJ16, ATP12A, DYNC2LI1, CCDC43, KCTD18, SLC5A7, DBX2, TMEM182, OXCT1, QPCT, CCDC169, ANKRD20A9P,
GRPEL2, HSDL1, TRAPPC6B, ODF2L, CHORDC1, PEX11A, CASD1, ERICH2, PPP3CB, SERF1A, RAB14, PWARSN, KATNBL1, GEMIN2, SLC2A14, TEX2, CDH8, CLIP4, FLRT3, ATP23, ARV1, DHRS11, BOD1, HABP4, TMEM74B,
TMTC1, LOC100128239, SUPT3H, PSPC1, CCDC178, ORC4, CRISP2, CMC2, FBXO16, NT5E, PGAM1P8, LRRC66, MFF, ZNF684, SPOCK3, GPC3, ATG5, ETF1, NPAP1, KLRC4, ZNHIT3, RPRD1A, GCHFR, TMEM126B, DHRS4-AS1,
KLHL18, GABRG1, LAMTOR1, AGL, ANAPC4, CIT, FAM185A, LOC649294, PLA2G4A, LGI2, GNG10, ATPAF1, COX20, DNER, TRPC3, SPOPL, SPRYD7, SLC30A9, ASH1L-AS1, LINC00886, SBDS, SIAE, PRKCB, TXNDC9, SCN2A,
CD8B, C10orf88, CAB39, CDK8, GRIN2A, MZT1, MRPL34, STRAP, NDUFB6, SPIN1, UCMA, MARS2, BOLL, HHIP-AS1, MRFAP1, SLC25A32, NECAB3, B3GALT2, CYLD, UPP2, COPS5, SELENOT, NDUFV2, DIPK2A, DCTN1-AS1,
SYTL2, TAF9, NMS, CPEB3, CFAP68, ELOVL4, LY75, FGF19, UHMK1, SNX4, NUDT6, RUBCN, HS6ST3, HTR2C, NDUFA8, MAPK9, FGF16, GOLT1A, SMARCA1, SCN2B, SLITRK4, GET1, GLOD4, ZNF155, MSMB,
FXN, SLC35F3, TLE2, CLDN12, PGM2L1, WDR11, FECH, PRKAR2B, SLC30A5, KLB, RRBP1, CCDC82, NEXMIF, FOXD4L4, CXADRP3, POU2F1, POF1B, RPS6KC1, RAB27B, SEC61G, SNTG1, UQCRH, SLC25A4, HDDC2, COX4I1,
NIPA1, CC2D2B, HSBP1L1, COPS4, VAMP4, PFN2, ZNF774, USP8, SNRPN, TET3, STPG4, UQCRHL, NUDT9, AADAT, ARMC8, INPP4B, ADCY8, ZNF441, ANKRD42, GSG1, SAMD3, CSGALNACT2, FAM162A, SERTAD4, MDH1,
FCN3, RESP18, EID2B, NME7, MGAT2, ACSL4, C1DP3, SERPINB9P1, SLCO1A2, TBC1D9, OTC, VHL, ATP6V1D, EPS8L2, CHP2, CAPN7, NDUFAF5, SLC10A4, SEC24B, MTARC2, LYSMD3, CCNC, NDUFC1, SNX10, IKZF5,
MLF1, CHRFAM7A, RPGRIP1, XKR4, VKORC1L1, ZNF672, NUDT10, MOAP1, MOB4, HLTF, TRIM2, ASIC4, SNX25, IFIT5, BZW1, KCNJ1, HTR1E, PLPP6, CXADR, C4orf33, SETD9, CLTRN, ACER3, GABRA2, FAM133A,
ABCA10, FGF7, RAD17, USP14, DYNLT3, TAF2, LRP1B, TMEM167A, SLC3A1, MIMS1, PSME3IP1, HLA-DQA2, YIPF5, HSD17B2, NPPB, NUDT11, PKIB, TIMM22, PDE4A, CRABP1, ATP2C1, DR1, NIPSNAP3A, GRB14, PAQR3,
IBTK, PDE7B, SLC9A9, PJA2, EID2, NFU1, KIF3A, UQCRC2, LOC100507530, LRRTM4, LOC100133211, GK, PTPN18, MRTFB, PERP, FAM3B, RNF128, TAFA4, CEP19, KRT72, SLC2A3, PSMD12, STK26, PRSS27, ATAD1,
MICU3, OAT, TCEAL7, SLC10A5, BNC2, TTPAL, ARHGDIG, ME2, MRPL1, ATP5PD, SPCS1, ATP8B1, RAP1A, SULF2, SERPINB9, C2orf69, VSX2, TMEFF1, NNAT, PPM1B, RANGRF, GMFB, ST6GALNAC5, MRPL19, TTC39A,
COX7B, TDO2, GLDN, ATMIN, DDHD1, MTHFS, TUSC3, FBXO45, CD1D, PLA2G12A, DCPH1, ZNF540, VAPA, VPS26A, STARD6, ANKRD30BP2, HECTD2, CHPT1, RXFP1, SERF1B, TRIM69, LGI1, TUBE1, ALX4, RASL11A,
SMIM8, ALK, PRKRA, ATP13A4, RAPGEF4, ATRX, TPD52L1, FLT1, SUCLA2, LOC100130746, AGTPBP1, RTL4, SLC7A14, TMEM267, PIP5K1B, PALM2AKAP2, ANKRD29, STYX, MAP2K4, TRAPPC1, COPS8, FUNDC1, TCF19, PRELID3B, DUSP19,
RPF2, TMEM9B, CHMP2B, HENMT1, PSMC6, TPTE2P1, SERTAD4-AS1, CHML, SMIM15, PDCL2, CACYBP, LSM6, LOC389332, SPAG16, LOC344382, CFL2, PHTF2, NRXN3, S100PBP, MEGF10, SKAP2, DRC2, STRADB, ATP5F1C, ZHX1,
CHST7, TENM1, F2RL2, HSD17B6, GAD2, RNF175, ZCWPW2, WDR26, LHFPL1, ZNF366, RBKS, RAB40B, GOT2, DLX6, DDX25, CLC, PCMTD1, ACAP1, ZNF630, KRAS, NAP1L5, LACTB, GOT1, RAB33B, LOC644563,
FAR2, CNTN1, COX7A2L, PGK1, ISL1, GON7, BEX4, MFSD8, ATP5MG, DLGAP2, INPP5A, RAB3C, NPY, SNRNP25, LOC642441, BNIP1, ANAPC13, NAA20, DIRAS1, NKX6-1, CRABP2, ZNF804A, GKAP1, PGAM1, FRS3,
ACTR10, ZNF639, ZNF473CR, LOC100130285, PALS2, SMIM13, RBM18, FTHL17, SAMTOR, AWAT2, SIRT5, CTXN2, MORN2, SPAG7, AP2M1, MMGT1, CSMD3, LINC00977, ABHD17C, OR2A12, SPATA18, STMP1, NCEH1, GABBR1, TRIM47,
GRK4, SCRN3, SAMD5, CBFA2T3, SLC35F1, CISD3, TFB2M, SUMO3, IFT52, NSMCE3, GABARAPL1, RAPGEF5, ABCG5, CAMTA1, TMEM232, PIGY, UBR3, CDC50A, LMBRD1, FASTKD3, ATP6V1G2, ACSL6, CLIC5, EFCAB5, EAF1,
ZNF823, SLC35G2, WSB2, NAALAD2, GPRASP3, CCDC110, OR51G2, ERLEC1, YWHAQ, SBDSP1, VIPR1, FAM241B, SPRYD3, BEND6, BORCS7, SPATA31F3, LINC00467, TPD52, KLHDC1, MXRA5, RAG1, FLJ32790, APPL1, PGAM4, ACSL3,
SLC6A11, TAC3, OLFM2, CACNA2D2, MMP1, TNFRSF17, OR8J3, C5orf15, CHAC2, XTBD1, ACKR1, KBTBD6, RCBTB1, DCAF15, PCP4L1, HESX1, CASR, FAM13B, RUBCNL, KCNIP4, ZDHHC13, ETNK2, EGLN1, ARFGAP3, KRT80,
KCNA5, CHRM3, GGH, ATP5F1EP2, RPP25, CHCHD10, DNAJC16, ABHD18, ATP5MC3, RPAP3, TRPM8, LGALS16, APOB, LOC283588, ABI1, TRIM58, BMAL2, ATP1B1, REXO2, STARD3NL, DDHD2, PTGS2, CHL1, NXPH1, ANXA3,
PFDN4, VWC2, DSTNP3, IGF1, MELTF, MFAP3L, NKX2-1, HIGD1A, GNAQ, SYTL5, RPS6KA1, RIPOR2, TFCP2L1, GPATCH2, OCM2, MSH3, PPP2R2A, SASH1, RAB3A, PROK2, ATP5PDP3, FAM91A1, LTAP1, LINC03124, RNF2,
PDE4B, TM9SF3, MRPL18, DCUN1D1, LINC00207, ZMYM1, KLHL31, MPP7, CRYGC, ATP6V1C1, DNAJC19, CPEB4, ZNF490, PAIP1, MTMR9, GYG1, TNNI3, PNMA3, HCG26, RNPC3, EREG, GRM1, FLG2, ACADM, ACYP1,
NARS1, MTMR6, UQCR10, GPLD1, RRAS2, RBM34, SESN1, SLC15A2, ALDH3A1, MINDY2, RTN1, TFG, TMEM26, NDNF, MME, TMEM161B, ACAP2, CXCL14, SDHC, YIPF6, ERCC8, PTPN11, MAP4K3, TMEM200A, JAK2,
PHKG1, NPY1R, TSPAN13, CNBD2, GPHN, TSPAN7, ZDHHC23, SERPINE2, ITFG1, MBP, TRHDE, TTC1, CFDP1, MAOA, TPTE, CFAP47

Low expression (550):
CARNS1, COX15, SOX5, TEPSIN, SNCAIP, LINC00896, ARHGAP27, DNM1P35, MBOAT4, STUM, CHRNA10, ANO7, GADD45B, RPLP2, TMIGD2, LZTS2, KRT16P2, RPLP0, IL18BP, IGHG4, ZC3H10, GANAB, CHPF2, TSLIG3B, ECHDC3,
ZG16, MAP3K3, SLC1A7, LOC284412, FLJ33534, MAG, CHRAC1, ZNF446, SREBF1, IFT172, IBA57, CNNM1, PLEKHG4B, MTHFR, KLK6, H3-4, SPATA25, SLC13A2, RPSA, IGF2BP1, DDX31, TSEN54, LTBP4, SART1, LMF2,
EEF2, HMGXB3, OR10A6, LIPN, PLIN4, CRTC2, PLSCR3, CALR, REC8, ZP2, LOC393078, ZSWIM8, PURB, SLC1A5, KAT6B, KRTAP12-2, GPX2, KRT7, GCNT4, RNF207, PLA2G2D, NAGS, EIF1AD, KLHL25, FBXO24,
MBD3, ZNF324, AANAT, WDR62, FKBP15, CHRNA2, DHX34, TIMM29, MCM3AP, RNF31, LRRC57, POLH, NELFE, MYCN, POU2F2, GZMH, MRPS16, NCOR2, CLDN3, FMOD, UBXN1, TPR, TNS4, SLC6A3, ARID1A,
THAP7, RPL9, OR10A4, KIAA2013, RBMX, HYAL1, SP9, SLC37A4, HSD17B3, ZKSCAN1, TRGV5, ZNF767P, LOC645937, DAP, CELA1, SLC10A3, KLF13, EEF1A1, TSPO2, HES2, DTX2, SLC4A11, NOXRED1, LIPG, GRTP1,
CFAP141, LINC00475, PUS1, LYG2, ZDHHC12, CFP, C2orf42, GNG5, TNRC18, SH2D6, ADAD1, KDM5A, ZFAT, KRT13, LOC440311, LOC150776, FAM53B, MORC2, ORC1, MIDN, SIGLEC7, MRI1, GPN2, BTBD18, HIVEP3,
WWTR1-AS1, ATP4A, ENTPD5, ZNF395, RASL11B, HDLBP, ARHGEF25, SFTPB, MAN2B1, SLC16A11, WASH7P, RPL27, RPS16, DNAJC14, COA4, PDCD1, TFF1, NPY4R, SMPD4, PCP2, MIEF2, ZNF497, ARHGEF1, MFAP4, IER2,
FLJ32742, IPO13, ZNF775, OR10G8, GALR2, LTB4R2, GNL3L, KRTAP6-2, SERPINB10, TEKT4P2, MS4A6E, MPST, CSNK2A2, SNF8, MAU2, H2AC20, PRND, TECTB, FLJ11292, SELENOO, VARS2, HOXA2, CASS4, TSPAN18, C1orf35,
VWA5B2, CDK11A, ADAM33, LOC286359, PRM1, FRS2, JOSD2, CYP3A43, GXYLT2, CACNA2D4, POU4F1, H3C10, NFIX, TTYH3, LTA, BOC, CLEC12A, PADI2, CSH1, ARSB, GIGYF2, ZNF511, LINC01556, HSD11B2, CSAG3,
JPH2, APEX2, PTGIR, GPANK1, PRTG, CABP4, TRMT61A, RSPRY1, H2BC4, AURKB, SCN5A, LOC554174, BMS1P4, DOT1L, OR2A1, ATXN7, TEKT2, OR6K6, TAF8, ZNRF2, PDX1, NTN3, DBP, SUPT6H, NEUROG2,
GABRR3, TERT, CCDC28A, CDK5RAP2, DDX54, MOGS, CILP2, GMPS, MCM7, CDK4, RAB11FIP5, STARD8, WDR97, NAPSA, CLDN19, JPT2, LOC100130093, ESPN, PLCB3, ENTR1P2, TLX2, C1orf226, TAF1C, THOP1, LRTM3,
DRD3, NR1D1, MECP2, KLF1, SLX9, CFAP45, H2AC17, EIF3I, TRAF2, IER5, COL6A2, RNA28S5, PLBD2, ACADVL, SEPTIN11, PLEKHG4, PCF11, KCNJ14, RPL13A, CYP2A13, TMPRSS3, ADAT3, DDAH2, RPH3AL, TCOF1,
H2BC17, CUBN, PPAN-P2RY11, ESYT2, RPL7A, FOXO4, CA1, C7, ZNF74, LINC01061, PRR22, IL24, NDUFAF3, CNFN, H2AC15, MUC4, SRRM2, FAM86C2P, PTK7, GUCD1, MEF2D, INTS4, MSX2, GRIK5, C22orf15,
ZBTB17, LOC388849, RAX2, H3C7, EFS, LINC02880, ERCC6L2-AS1, KCNJ13, RTL3, SAFB, CHRNE, CYP2D7, STON1-GTF2A1L, NMT1, OR8S1, SPNS2, ARHGAP1, MUTYH, HDHD5-AS1, CRYBG1, MEP1A, KLK2, MRPL10, MXD4, CDH16,
DCSTAMP, MRTO4, C1orf87, H2BC7, EFNA2, FCGR2A, ABCF1, P2RY11, MAST4, CLEC10A, RPL17, H3C12, SKIDA1, NXF3, PRKCSH, TSPAN5, MRGPRE, CC2D1B, KLF2, GTF2IRD2P1, UCN3, H2BC9, C4BPB, PAX3, FXYD2,
OR4F3, SLC10A2, ANKRD20A7P, HAUS5, GALR3, RNF213, EIF4E2, H2AC7, ARSF, CHTF18, SLC22A20P, HUWE1, BSND, ZNF646, PIGO, WAS, CLCNKA, KCNRG, GHDC, HSF2BP, NME8, CDC42EP4, LENG9, TTC23L, ANKHD1,
C6orf15, SH3PXD2A, MTNAP1, EIF3D, NFRKB, RNU12-2P, GP1BA, HDAC4, P3H3, WDR13, PLXNB2, KCNE1, KIAA1614, OR51D1, EPOP, C1orf159, IFNA4, PLCD3, RAB11FIP3, DUS3L, NEMP2, DBX1, SLC49A3, MAGOH, ALG3,
USH1C, ILRUN, ASB18, CTSE, FBXO32, IRGM, RABL6, APRT, CLCF1, GAFA3, MAPK7, LENEP, H2BC13, ASAP3, ZNF784, CELA2B, LOC100131582, ZNRD2, ICOSLG, TIMD4, LRIG3, FLJ34521, EXOSC10, RPL13AP17, LOC440461,
GGT6, AMY1B, SND1, MMP19, MON1B, PPP1R10, CBS, LHX2, BAIAP2-DT, C19orf48P, PRRG2, R3HDML, FARP2, MARK2, UGT2B11, KLK8, HMX2, HCG9, SIVA1, FGF23, LINC00470, H2BC10, EVX1, POLE3, H1-0,
CNPY2, SLC25A34, HIF3A, SPRR1A, H2BC6, RGSL1, TBC1D22A-AS1, FBP2, OR2A20P, HCRT, SEMA3B, ART5, OOEP, SLC35G4, PDCL3P4, RAD51C, NFX1, TEKT4, PRSS57, CD151, CSNK1D, NOP53, KRABD3, ZNF778, ANKRD31,
C2orf68, UTF1, EIF3A, DDOST, VPS37C, C20orf181, SFI1, GGT1, SERINC2, EEF1D, SIRPD, IKZF1, IER5L, BPNT1, YIF1A, PGM5, DUX4L3, TBX19, STARD9, GREM1, NOP14, DAB1, CLRN2, LLGL2, TMEM198,
H3-3A, SNTB2, LAPTM4A, PPP6R1, CABP2, GANC, EIF3M, IRF7, RBPJL, RPS26P11, MEX3D, UCP3, BET1L, SLC25A2, ALG8, TNPO2, SHMT2, PICSAR, ALDH3A2, HSPB6, TREML1, APOL5, H1-3, DPH5, SLC10A1

Set: Ventral pallidus
